GO term: phospholipase C-activating serotonin receptor signaling pathway
Species: Homo sapiens
Database: Gene Ontology annotations
Description: A phospholipase C-activating receptor G protein-coupled receptor signaling pathway initiated by serotonin binding to its receptor on the surface of a target cell, and ending with the regulation of a downstream cellular process, e.g. transcription.
Identifier: GO:0007208
Parent terms: is a phospholipase C-activating G protein-coupled receptor signaling pathway; is a G protein-coupled serotonin receptor signaling pathway
Aspect: biological process
Evidence codes: IBA biological aspect of ancestor; IDA direct assay; IEA electronic annotation; IMP mutant phenotype; ISS sequence or structural similarity

Genes annotated directly (6):
- GNAQ (G protein subunit alpha q): involved in, IDA PMID:37991948
- HTR1B (5-hydroxytryptamine receptor 1B): involved in, IEA
- HTR2A (5-hydroxytryptamine receptor 2A): involved in, IDA PMID:35084960; IBA; IEA
- HTR2B (5-hydroxytryptamine receptor 2B): involved in, IDA PMID:12970106; IMP PMID:20099302; IDA PMID:30127358; IDA PMID:36087581; 3 more
- HTR2C (5-hydroxytryptamine receptor 2C): involved in, IDA PMID:12970106; IDA PMID:29398112; ISS; IBA; 1 more
- PLCB3 (phospholipase C beta 3): involved in, IDA PMID:20966218
